Gene list: signal peptide processing
Species: Homo sapiens
Database: Harmonizome dataset GO Biological Process Annotations 2023
Description: The proteolytic removal of a signal peptide from a protein during or after transport to a specific location in the cell. (Gene Ontology, GO_0006465)
Link: http://amigo.geneontology.org/amigo/term/GO_0006465
Set type: biological process
Association: gene-biological process associations from curated gene annotations
Measurement: association by literature curation

Genes (14):
SPCS1, PARL, SPCS3, SEC11C, SEC11A, SPCS2, PCSK5, IMMP1L, IMMP2L, SPPL3, CLN5, FURIN, HM13, SEC11B
